Mycobacterium tuberculosis H37Rv: curated Gene Ontology annotations (part 12 of 12)
Source: UniProt-GOA
Evidence codes: EXP inferred from experiment; HDA high-throughput direct assay; HEP high-throughput expression pattern; IC inferred by curator; IDA direct assay; IEP expression pattern; IGC genomic context; IGI genetic interaction; IMP mutant phenotype; IPI physical interaction; ISS sequence or structural similarity; NAS non-traceable author statement; TAS traceable author statement

riboflavin biosynthetic process (biological process, GO:0009231)
- Rv1417: involved in, IGC PMID:19159459
- ribE: involved in, IDA PMID:19545132

salicylic acid biosynthetic process (biological process, GO:0009697)
- mbtI: involved in, IDA PMID:16923875

secretion (biological process, GO:0046903)
- espG1: NOT involved in, IDA PMID:21196469
- espF (ESX-1 secretion-associated protein EspF): NOT involved in, IDA PMID:21196469

septin ring assembly (biological process, GO:0000921)
- pknF: involved in, IMP PMID:15866927
- ftsZ: involved in, IMP PMID:11932443

shikimate metabolic process (biological process, GO:0019632)
- aroK: involved in, IDA PMID:15583379

short-chain fatty acid catabolic process (biological process, GO:0019626)
- cut7: involved in, IDA PMID:19225166

short-chain fatty acid metabolic process (biological process, GO:0046459)
- mabA: involved in, IDA PMID:19685079

siderophore biosynthetic process (biological process, GO:0019290)
- mbtB: involved in, IMP PMID:10655517
- mbtA: involved in, IDA PMID:16407990
- pptT: involved in, IDA PMID:9831524

siderophore transport (biological process, GO:0015891)
- Rv2895c: involved in, IDA PMID:18461140

siderophore-iron import into cell (biological process, GO:0033214)
- eccA3: involved in, IMP PMID:19846780
- irtA: involved in, IDA PMID:19948799; involved in, IMP PMID:16385031
- irtB: involved in, IDA PMID:19948799; involved in, IMP PMID:16385031

siroheme biosynthetic process (biological process, GO:0019354)
- che1: involved in, IMP PMID:17644602

sphingomyelin catabolic process (biological process, GO:0006685)
- spmT: involved in, IDA PMID:26036301

sphingosine biosynthetic process (biological process, GO:0046512)
- Rv0669c: involved in, IDA PMID:20139604

steroid biosynthetic process (biological process, GO:0006694)
- hsaA: involved in, IDA PMID:20448045
- kstD: involved in, IDA PMID:18031290
- hsaB: involved in, IDA PMID:20448045

steroid metabolic process (biological process, GO:0008202)
- fabG3: involved in, IDA PMID:12524453
- Rv1106c: involved in, IDA PMID:17630785

sterol metabolic process (biological process, GO:0016125)
- cyp51: involved in, IDA PMID:16819841

stringent response (biological process, GO:0015968)
- relA: involved in, IMP PMID:10940033

succinate metabolic process (biological process, GO:0006105)
- kgd: involved in, IDA PMID:16027371

succinyl-CoA metabolic process (biological process, GO:0006104)
- Rv0802c: involved in, IDA PMID:18997321

sulfate assimilation (biological process, GO:0000103)
- sir: involved in, IMP PMID:17644602
- Rv1739c: involved in, IMP PMID:18255326
- cysD: involved in, IDA PMID:15184554
- cysNC: involved in, IDA PMID:15184554

sulfate transmembrane transport (biological process, GO:1902358)
- cysA: involved in, IMP PMID:11929522

sulfolipid biosynthetic process (biological process, GO:0046506)
- fadD23: involved in, IMP PMID:17768256
- stf3: involved in, IMP PMID:16537518
- papA1: involved in, IMP PMID:17259623; involved in, IMP PMID:17592143
- papA2: involved in, IMP PMID:17259623; involved in, IMP PMID:17592143
- mmpL8 (Sulfolipid-1 exporter MmpL8): involved in, IMP PMID:12724526; involved in, IMP PMID:15001577
- stf0: involved in, IDA PMID:15258569
- Rv1373: involved in, IDA PMID:11882713

symbiont defense to host-produced reactive oxygen species (biological process, GO:0052164)
- pafA: involved in, IMP PMID:14671303
- mpa: involved in, IMP PMID:14671303

symbiont entry into host (biological process, GO:0044409)
- mce1A: involved in, IDA PMID:11298648; involved in, IMP PMID:12438361; involved in, IMP PMID:19019220

symbiont-mediated activation of host anti-inflammatory cytokine signaling (biological process, GO:0141184)
- PPE32: involved in, EXP PMID:24525621

symbiont-mediated activation of host apoptosis (biological process, GO:0052151)
- Rv0183: involved in, IDA PMID:21076482

symbiont-mediated activation of host signal transduction pathway via agonism of host cell surface receptor (biological process, GO:0141134)
- PPE34: involved in, EXP PMID:20837474

symbiont-mediated cAMP intoxication of host cell (biological process, GO:0141042)
- Rv0386: involved in, IDA PMID:19516256

symbiont-mediated cytolysis of host cell (biological process, GO:0001897)
- tlyA: involved in, IDA PMID:20854656

symbiont-mediated detoxification of host-generated reactive oxygen species (biological process, GO:0141082)
- msrA: involved in, TAS
- sodC: involved in, IDA PMID:11447176

symbiont-mediated disruption of host cellular anatomical structure (biological process, GO:0052008)
- plcB: involved in, IDA PMID:20736081
- plcA: involved in, IDA PMID:20736081
- plcC: involved in, IDA PMID:20736081
- plcD: involved in, IDA PMID:20736081

symbiont-mediated evasion of host immune response (biological process, GO:0042783)
- fadE36: involved in, IMP PMID:16322769
- Rv2269c (Uncharacterized protein Rv2269c): involved in, IMP PMID:16322769
- espC: involved in, IMP PMID:17353284
- eccCb1: involved in, IMP PMID:17353284
- pknG: involved in, IMP PMID:19447903
- Rv2206 (Uncharacterized protein Rv2206): involved in, IMP PMID:17353284
- eccD1: involved in, IMP PMID:17353284
- moeZ: involved in, IMP PMID:17353284
- eccCa1: involved in, IMP PMID:17353284
- Rv2506: involved in, IMP PMID:16322769
- eccD2 (ESX-2 secretion system protein eccD2): involved in, IMP PMID:17353284
- pcaA: involved in, IMP PMID:17353284
- PPE51: involved in, IMP PMID:35467412
- Rv1544: involved in, IMP PMID:16322769
- PPE10: involved in, IMP PMID:16322769
- Rv1249c (Transmembrane protein): involved in, IMP PMID:16322769
- Rv3671c: involved in, IMP PMID:18641659
- glyA1: involved in, IMP PMID:16322769
- mmpL9: involved in, IMP PMID:17353284
- cut2: involved in, IMP PMID:16322769

symbiont-mediated killing of host cell (biological process, GO:0001907)
- ndkA: involved in, EXP PMID:12581202
- cpnT: involved in, TAS

symbiont-mediated perturbation of host Rab small GTPase signal transduction (biological process, GO:0141127)
- ndkA: involved in, EXP PMID:20098737

symbiont-mediated perturbation of host actin cytoskeleton via actin filament reorganization (biological process, GO:0141032)
- serB2: involved in, EXP PMID:26984196

symbiont-mediated perturbation of host autophagy (biological process, GO:0075071)
- PE_PGRS41 (PE domain-containing protein): involved in, EXP PMID:28440335

symbiont-mediated perturbation of host cellular process (biological process, GO:0044068)
- pknG: involved in, IMP PMID:19447903
- Rv3423.1: involved in, IDA PMID:26476134

symbiont-mediated perturbation of host defenses (biological process, GO:0030682)
- prcB: involved in, IMP PMID:18059281
- prcA: involved in, IMP PMID:18059281
- mpa: involved in, IMP PMID:17082771; involved in, IMP PMID:15659170
- pknG: involved in, IMP PMID:15155913

symbiont-mediated perturbation of host immune response (biological process, GO:0052553)
- lpqH: involved in, IMP PMID:16177361
- hrp1: involved in, IDA PMID:20201990
- secA2: involved in, IMP PMID:17030572
- PPE34: involved in, IDA PMID:20837474

symbiont-mediated perturbation of host inflammatory response (biological process, GO:0052032)
- eis: involved in, IDA PMID:21187903

symbiont-mediated perturbation of host innate immune response (biological process, GO:0052167)
- bsaP (Biotin synthase auxiliary protein): involved in, IDA PMID:21170273
- Rv0146: involved in, IDA PMID:21170273
- PPE42 (Uncharacterized PPE family protein PPE42): involved in, IDA PMID:21170273
- mmpL13b (Membrane transport protein MMPL domain-containing protein): involved in, IDA PMID:21170273
- fadD30: involved in, IDA PMID:21170273
- Rv3087: involved in, IDA PMID:21170273
- uvrB: involved in, IDA PMID:21170273
- Rv2307c (Uncharacterized protein Rv2307c): involved in, IDA PMID:21170273
- ppm1: involved in, IDA PMID:21170273
- Rv0458: involved in, IDA PMID:21170273
- Rv3191c (Integrase catalytic domain-containing protein): involved in, IDA PMID:21170273
- mce1R (HTH gntR-type domain-containing protein): involved in, IDA PMID:21170273
- PE_PGRS33: involved in, IDA PMID:17095513
- pcaA: involved in, IMP PMID:15710652
- Rv2082 (Uncharacterized protein Rv2082): involved in, IDA PMID:21170273
- mca: involved in, IDA PMID:21170273
- Rv0927c: involved in, IDA PMID:21170273
- lipM: involved in, IDA PMID:21170273
- rodA: involved in, IDA PMID:21170273
- espH: involved in, IDA PMID:21170273
- virR: involved in, IDA PMID:21170273
- Rv0264c (Carboxyltransferase domain-containing protein): involved in, IDA PMID:21170273
- PPE55 (PPE domain-containing protein): involved in, IDA PMID:21170273
- tesA: involved in, IDA PMID:21170273
- cmaA2: involved in, IMP PMID:16741578
- eccB1: involved in, IDA PMID:21170273
- eis: involved in, IDA PMID:17259625; involved in, IDA PMID:17449476

symbiont-mediated perturbation of host phagocytosis (biological process, GO:0052067)
- pknG: involved in, IMP PMID:19447903
- ptpA: involved in, IMP PMID:16085396

symbiont-mediated perturbation of host process (biological process, GO:0044003)
- mazF6: involved in, IMP PMID:19016878
- mazF3: involved in, IMP PMID:19016878
- mazF7: involved in, IMP PMID:19016878
- parE1 (Toxin ParE1): involved in, IMP PMID:19016878
- vapC4: involved in, IMP PMID:19016878
- higA1: involved in, IMP PMID:19016878
- vapC11: involved in, IMP PMID:19016878
- vapC20: involved in, IMP PMID:19016878
- mycP1: involved in, IDA PMID:20227664
- parE2 (Toxin ParE2): involved in, IMP PMID:19016878
- mazF9: involved in, IMP PMID:19016878

symbiont-mediated perturbation of host programmed cell death (biological process, GO:0052040)
- eis: involved in, IDA PMID:21187903

symbiont-mediated perturbation of host signal transduction pathway (biological process, GO:0052027)
- pknG: involved in, IMP PMID:15155913
- esxA: involved in, IDA PMID:20006311; involved in, IMP PMID:14557536
- eccD1: involved in, IMP PMID:14557536

symbiont-mediated suppression of host T-cell mediated immune response (biological process, GO:0052085)
- esxA: involved in, IDA PMID:19265145; involved in, IDA PMID:20006311

symbiont-mediated suppression of host antigen processing and presentation (biological process, GO:0039588)
- PPE38 (Uncharacterized PPE family protein PPE38): involved in, EXP PMID:28348981

symbiont-mediated suppression of host apoptosis (biological process, GO:0033668)
- ptpA: involved in, TAS
- nuoG: involved in, IMP PMID:17658950
- Rv3654c: involved in, IDA PMID:20454556
- Rv3655c: involved in, IDA PMID:20454556

symbiont-mediated suppression of host autophagy (biological process, GO:0140321)
- PPE51: involved in, IMP PMID:35467412
- espB: involved in, EXP PMID:25641595

symbiont-mediated suppression of host inflammasome-mediated signal transduction (biological process, GO:0141081)
- ptpB: involved in, EXP PMID:36227980

symbiont-mediated suppression of host inflammatory response (biological process, GO:0052036)
- ptpB: involved in, IDA PMID:36227980

symbiont-mediated suppression of host innate immune response (biological process, GO:0052170)
- lppM: involved in, IDA PMID:20844580
- fadD28: involved in, IDA PMID:20844580
- Rv1410c: involved in, TAS
- ndkA: involved in, TAS
- eccCb1: involved in, IMP PMID:14557536
- pknG: involved in, IMP PMID:20030858
- pstS3: involved in, IDA PMID:20844580
- ptpA: involved in, EXP PMID:18474358; involved in, IMP PMID:18474358
- esxA: involved in, IMP PMID:14557536
- Rv2295 (UPF0167 protein Rv2295): involved in, IDA PMID:20844580
- clgR: involved in, IDA PMID:20688819
- moaC1: involved in, IDA PMID:20844580
- espL: involved in, IDA PMID:20844580
- eccD1: involved in, IMP PMID:14557536
- eccCa1: involved in, IMP PMID:14557536
- secA2: involved in, IMP PMID:12675804; involved in, TAS
- sapM: involved in, TAS
- PPE54 (Uncharacterized PPE family protein PPE54): involved in, IDA PMID:20844580
- Rv1506c: involved in, IDA PMID:20844580

symbiont-mediated suppression of host phagosome acidification (biological process, GO:0141159)
- ptpA: involved in, EXP PMID:22087003

symbiont-mediated suppression of host phagosome maturation (biological process, GO:0141158)
- PE_PGRS62 (PE-PGRS family protein PE_PGRS62): involved in, EXP PMID:23167250

symbiont-mediated suppression of host programmed cell death (biological process, GO:0052041)
- ptpB: involved in, IDA PMID:36227980
- eis: involved in, TAS

tRNA aminoacylation for protein translation (biological process, GO:0006418)
- glyQS: involved in, TAS

tRNA processing (biological process, GO:0008033)
- trmI: involved in, IDA PMID:14960715

termination of RNA polymerase I transcription (biological process, GO:0006363)
- rho: involved in, IDA PMID:20026069

terpenoid biosynthetic process (biological process, GO:0016114)
- ispF: involved in, IDA PMID:20480490
- dxr: involved in, IDA PMID:15065882; involved in, IMP PMID:16321944

tetrahydrofolate biosynthetic process (biological process, GO:0046654)
- folA: involved in, IDA PMID:15019741
- folP1: involved in, IDA PMID:10542185

tetrahydrofolate metabolic process (biological process, GO:0046653)
- purN: involved in, IDA PMID:19394344

trans, trans-farnesyl diphosphate biosynthetic process (biological process, GO:0045337)
- Rv3398c: involved in, IDA PMID:15060088

transcription antitermination (biological process, GO:0031564)
- nusA: involved in, IDA PMID:15159542

translational termination (biological process, GO:0006415)
- frr: involved in, IDA PMID:11387230

transmembrane transport (biological process, GO:0055085)
- Rv2686c: involved in, IMP PMID:15273144
- Rv1410c: involved in, IDA PMID:11181364
- mscL: involved in, IDA PMID:10846181
- drrB: involved in, IDA PMID:12057006
- Rv2687c: involved in, IMP PMID:15273144
- drrA: involved in, IDA PMID:12057006
- spmT: involved in, IDA PMID:26036301
- mmr: involved in, IDA PMID:11574548

trehalose biosynthetic process (biological process, GO:0005992)
- otsB: involved in, IDA PMID:15708675
- mak: involved in, ISS
- treY: involved in, IDA PMID:10658666; involved in, TAS
- treZ: involved in, IDA PMID:10658666; involved in, TAS
- treS: involved in, IMP PMID:18505459; involved in, TAS
- otsA: involved in, IDA PMID:12473104; involved in, IDA PMID:10658666

trehalose catabolic process (biological process, GO:0005993)
- Rv2402: involved in, IDA PMID:17319935
- glgE: involved in, IMP PMID:20305657

trehalose metabolic process (biological process, GO:0005991)
- papA3: involved in, IDA PMID:19276083
- treS: involved in, ISS
- stf0: involved in, IDA PMID:15866533

trehalose transport (biological process, GO:0015771)
- lpqY: involved in, IDA PMID:21118978
- sugC: involved in, IDA PMID:21118978
- PPE51: involved in, IMP PMID:35136132

tricarboxylic acid cycle (biological process, GO:0006099)
- mdh: involved in, IDA PMID:8959151
- kgd: involved in, IDA PMID:16027371
- korB: involved in, IDA PMID:19936047
- gabD2: involved in, IDA PMID:16027371
- gabD1: involved in, IDA PMID:16027371
- icd-2: involved in, IDA PMID:16194279
- acn: involved in, TAS PMID:17384188
- icd-1: involved in, IDA PMID:16194279

triglyceride biosynthetic process (biological process, GO:0019432)
- tgs2: involved in, IDA PMID:16938377
- tgs4: involved in, IDA PMID:16938377
- tgs1: involved in, IDA PMID:16938377; involved in, IMP PMID:16946266
- tgs3: involved in, IDA PMID:16938377

tuberculosinol biosynthetic process (biological process, GO:0035440)
- Rv3378c: involved in, IDA PMID:21228491
- Rv3377c: involved in, IDA PMID:15719101

unsaturated fatty acid biosynthetic process (biological process, GO:0006636)
- pks8 (Probable polyketide synthase Pks8): involved in, IMP PMID:12867474
- pks17 (Carrier domain-containing protein): involved in, IMP PMID:12867474

uridine biosynthetic process (biological process, GO:0046109)
- cdd: involved in, IDA PMID:20035876

vitamin B6 metabolic process (biological process, GO:0042816)
- Rv1155: involved in, IDA PMID:16239726

wax biosynthetic process (biological process, GO:0010025)
- Rv3740c: involved in, IDA PMID:15262939

xenobiotic detoxification by transmembrane export across the plasma membrane (biological process, GO:1990961)
- Rv2688c: involved in, IMP PMID:15273144
- Rv1634: involved in, IMP PMID:12520088
- RVBD_0194: involved in, IMP PMID:18458127

xenobiotic metabolic process (biological process, GO:0006805)
- pncA: involved in, IDA PMID:18201201
- ethA: involved in, IDA PMID:14610090

xenobiotic transmembrane transport (biological process, GO:0006855)
- mmpL7: involved in, IMP PMID:16251328

zinc ion import across plasma membrane (biological process, GO:0071578)
- mntH: involved in, IMP PMID:10477555
